Relations of Homo sapiens YPEL5 in MSigDB transcription factor motif sets, through Pathway Commons

YPEL5 has its expression controlled by BACH1; BACH2; BPTF; E2F1; JUN; LEF1; MTF1; MYC; REPIN1; TFAP4.